Organism: Homo sapiens
Source: Harmonizome
curated annotations of genes with biological processes

APELA (cell migration involved in mesendoderm migration; The orderly movement of epithelial cells from one site to another that contributes to the migration of mesendodermal tissue. (Gene Ontology, GO_0090134))
BAG3, CSNK2A2, HSPB8, KAT5, SLC6A4, ZDHHC19 (positive regulation of aggrephagy)
TNFRSF21, TP53 (glial cell apoptotic process; Any apoptotic process in a glial cell, a non-neuronal cell of the nervous system. (Gene Ontology, GO_0034349))
OTUB1, RNF169, RPS3, TWIST1 (negative regulation of DNA repair; Any process that stops, prevents, or reduces the frequency, rate or extent of DNA repair. (Gene Ontology, GO_0045738))
ANO1, CSPG5, MDK (glial cell projection elongation)
DISP3, PRKN, SAR1B, SURF4 (regulation of lipid localization)
FER, IFNL4, IL15, IL21, JAK3, PTK6 (tyrosine phosphorylation of STAT protein; The process of introducing a phosphate group to a tyrosine residue of a STAT (Signal Transducer and Activator of Transcription) protein. (Gene Ontology, GO_0007260))
PTK2, SHTN1, UNC5A (netrin-activated signaling pathway; A series of molecular events initiated by the binding of a netrin protein to a receptor on the surface of the target cell, and ending with regulation of a downstream cellular process, e.g. transcription. Netrins can act as chemoattractant signals for some cells and chemorepellent signals for others. Netrins also have roles outside of cell and axon guidance. (Gene Ontology, GO_0038007))
ARF6, DUSP3, IQSEC1, MAP4K4, MAPRE2, PIK3R1 (regulation of focal adhesion disassembly)
DKC1, NHP2, NOP10 (snRNA pseudouridine synthesis; The intramolecular conversion of uridine to pseudouridine in an snRNA molecule. (Gene Ontology, GO_0031120))
CSF1R (macrophage colony-stimulating factor signaling pathway; A series of molecular signals initiated by the binding of the cytokine macrophage colony-stimulating factor (M-CSF) to a receptor on the surface of a cell, and ending with regulation of a downstream cellular process, e.g. transcription. (Gene Ontology, GO_0038145))
ANLN, LRCH3, RTKN, WDPCP (septin cytoskeleton organization; A process that is carried out at the cellular level which results in the assembly, arrangement of constituent parts, or disassembly of cytoskeletal structures comprising septin complexes and their associated proteins. (Gene Ontology, GO_0032185))
BSN, ERC1, ERC2, PCLO (presynaptic active zone organization)
HRNR, TGM1 (cell envelope organization; A process that is carried out at the cellular level which results in the assembly, arrangement of constituent parts, or disassembly of the cell envelope, everything external to, but not including, the cytoplasmic membrane of bacteria, encompassing the periplasmic space, cell wall, and outer membrane if present. (Gene Ontology, GO_0043163))
SLC29A1, SLC29A2, SLC29A3 (uracil transmembrane transport)
GJA1, WNT3A (positive regulation of mesodermal cell differentiation)
ENTPD4, ENTPD7 (nucleobase-containing small molecule catabolic process; The chemical reactions and pathways resulting in the breakdown of a nucleobase-containing small molecule: a nucleobase, a nucleoside, or a nucleotide. (Gene Ontology, GO_0034656))
CIDEA (regulation of DNA catabolic process; Any process that modulates the frequency, rate or extent of DNA catabolic process. (Gene Ontology, GO_1903624))
CR1 (immune complex clearance by erythrocytes)
ANK3, CNTN2, CNTNAP1, CNTNAP2, EPB41L3 (protein localization to axon)
BNIP3, TIGAR (cellular response to cobalt ion; Any process that results in a change in state or activity of a cell (in terms of movement, secretion, enzyme production, gene expression, etc.) as a result of a cobalt ion stimulus. (Gene Ontology, GO_0071279))
ANKS4B, USH1C (protein localization to microvillus)
CCL21, CD34 (mesangial cell-matrix adhesion; The binding of a mesangial cell to the extracellular matrix via adhesion molecules. A mesangial cell is a cell that encapsulates the capillaries and venules in the kidney. (Gene Ontology, GO_0035759))
TLN2 (presynaptic actin cytoskeleton organization)
ENTPD4, ENTPD5, ENTPD7 (pyrimidine ribonucleotide catabolic process; The chemical reactions and pathways resulting in the breakdown of a pyrimidine ribonucleotide, a compound consisting of nucleoside (a pyrimidine base linked to a ribose sugar) esterified with a phosphate group at either the 3' or 5'-hydroxyl group of the sugar. (Gene Ontology, GO_0009222))
APOE (regulation of postsynaptic membrane organization; Any process that modulates the frequency, rate or extent of postsynaptic membrane organization. (Gene Ontology, GO_1901626))
ERN1 (protein trans-autophosphorylation; The phosphorylation by a protein of a residue on an identical protein. For example, phosphorylation by the other kinase within a homodimer. (Gene Ontology, GO_0036290))
LOC102724023, METTL14, METTL3 (forebrain radial glial cell differentiation; The process in which neuroepithelial cells of the neural tube give rise to radial glial cells, specialized bipotential progenitors cells of the forebrain. Differentiation includes the processes involved in commitment of a cell to a specific fate. (Gene Ontology, GO_0021861))
SPTB (modification of postsynaptic actin cytoskeleton)
SLC43A1 (L-valine transmembrane transport)

Collection: GO Biological Process Annotations 2025
